# P3.aaa

Organism: Caenorhabditis elegans
Source: WormBase anatomy annotations

post-embryonic cell of pedigree P3.aaa

Genes expressed here (1):
- pag-3 (Zinc finger protein GFI1 homolog pag-3): WBPaper00002800; WBPaper00005229

Identifier: WBbt:0007241
Parent terms: is a post-embryonic cell
